NON RARE IN EUROPE: Recurrent acute pancreatitis ORPHA:64740
Homo sapiens, Enrichr library Orphanet Augmented 2021

Set type: genes associated with a disease
Resource: http://www.orphadata.org/

Genes (103):
GP2, CTSE, MARVELD3, TMEM236, CYP3A5, P2RX4, CLPS, CCDC198, NHERF4, ERN2, RFX6, IAPP, BCL2L15, TMEM45B, CTRC, KCNK16, HNF1B, LGALS4, REG1CP, CDH17, PHGR1, MIA2, A1CF, MUC13, MAPK13,
SH2D3A, SLC39A5, UGT2A3, MOGAT3, SLC28A2, PNLIPRP1, MUC17, MEP1A, UGT2B15, HNF1A, REG1B, SLC15A1, CASR, ZG16, RASSF6, HHLA2, CCL15, TMC4, SLC6A20, PNLIPRP2, BNIP5, CPB1, ISX, PPP1R14D, ANXA13,
BCL2L14, APOBEC1, PNLIP, SI, EPS8L3, GPR35, TFF2, IYD, TMPRSS2, PRSS1, GPX2, ANKS4B, AQP12B, HSD17B2, PIGR, TM4SF4, TTC22, FFAR4, VIL1, SLC3A1, SPINK1, REG3G, ATP10B, FUT6, SACK1F,
KRT20, NCMAP, CELA2A, CEACAM1, PRSS2, SMIM31, SLC44A4, CELA3A, PRSS3P5, GCG, REG3A, SYCN, REG4, RNF186, FAM3B, GCNT3, GPR119, PRSS3P2, LRRC19, NR5A2, INS, TM4SF5, HNF4A, AQP12A, FUT2,
SLC17A4, CTRB1, REG1A
